Organism: Caenorhabditis elegans
Source: WormBase anatomy annotations

Genes expressed here (76):
- ins-4 (putative insulin-like peptide beta-type 1): WBPaper00004623
- egl-38 (Paired box protein 5 homolog): WBPaper00046933
- dre-1 (F-box domain-containing protein;F-box protein dre-1): WBPaper00029151
- par-3 (PDZ domain-containing protein;Partitioning defective protein 3): WBPaper00024262
- rcan-1 (Calcipressin-like protein): WBPaper00005829
- plx-1 (Sema domain-containing protein): WBPaper00005257; WBPaper00025240
- sqv-1 (UDP-glucuronate decarboxylase): WBPaper00005540
- evl-20 (ADP-ribosylation factor-like protein 2): WBPaper00005256
- dpy-31 (Zinc metalloproteinase dpy-31): WBPaper00024637
- grl-15 (Ground-like domain-containing protein): WBPaper00028754
- tat-2 (Phospholipid-transporting ATPase): WBPaper00032240
- vab-23 (C4H2-type domain-containing protein): WBPaper00040292 | enriched, WBPaper00065841
- fos-1 (Transcription factor fos-1): WBPaper00043890
- dab-1 (PID domain-containing protein): uncertain, WBPaper00006219
- sqv-4 (UDP-glucose 6-dehydrogenase): WBPaper00005541
- lag-2 (Protein lag-2): WBPaper00006450
- daf-12 (Nuclear hormone receptor HR3;Nuclear hormone receptor family member daf-12): WBPaper00004181
- baz-2 (Bromodomain adjacent to zinc finger domain protein 2): WBPaper00003499; WBPaper00003997
- src-1 (Tyrosine protein-kinase src-1): WBPaper00005681
- zmp-1 (Matrix metalloproteinase-A): WBPaper00004481; WBPaper00005842; WBPaper00013312
- let-413 (PDZ domain-containing protein;Protein Scribble homolog let-413): WBPaper00004214
- rfl-1 (NEDD8-activating enzyme E1 catalytic subunit): WBPaper00033469
- smp-2 (Sema domain-containing protein): WBPaper00025240
- apx-1 (Anterior pharynx in excess protein 1;Delta-like protein;EGF-like domain-containing protein): WBPaper00006450
- let-60 (Ras protein let-60): WBPaper00003049
- nas-37 (Zinc metalloproteinase nas-37): WBPaper00024579
- spc-1 (Spectrin alpha chain): WBPaper00065564
- ubq-2 (Ubiquitin): uncertain, WBPaper00002284
- lin-25 (Protein lin-25): WBPaper00003330
- pop-1 (Protein pop-1): WBPaper00002998
- sel-8 (Protein lag-3): uncertain, WBPaper00004207
- nid-1 (Nidogen): WBPaper00004414
- cdh-3 (Cadherin-3): WBPaper00002636; WBPaper00005842; WBPaper00013312; 2 more | enriched, WBPaper00065841
- smp-1 (Sema domain-containing protein;Semaphorin-1A): WBPaper00025240
- unc-70 (Spectrin beta chain): WBPaper00065564
- ina-1 (Integrin alpha ina-1): WBPaper00050256
- lin-11 (Protein lin-11): WBPaper00004906; WBPaper00005954
- sur-2 (Mediator of RNA polymerase II transcription subunit 23): WBPaper00002286
- ser-4 (G-protein coupled receptors family 1 profile domain-containing protein): WBPaper00054725
- pepm-1 (Aminopeptidase N-like N-terminal domain-containing protein): WBPaper00013312; WBPaper00032452; WBPaper00046933
- lin-29 (C2H2-type domain-containing protein;Zinc finger transcription factor lin-29): uncertain, WBPaper00002521
- sqv-7 (UDP-sugar transporter sqv-7): WBPaper00005540
- daf-6 (SSD domain-containing protein): WBPaper00025237; WBPaper00046933
- best-13 (Bestrophin homolog 13): WBPaper00046933
- mrp-1 (ABC-type glutathione-S-conjugate transporter): WBPaper00002619; WBPaper00026626
- sax-7 (Fibronectin type-III domain-containing protein;Neuroglian)
- dsl-1 (Delta-like protein dsl-1): WBPaper00006450
- gsa-1 (Guanine nucleotide-binding protein G(s) subunit alpha): uncertain, WBPaper00002864
- eor-2 (EOR-2): WBPaper00005344
- egl-26 (Egg-laying defective protein 26): WBPaper00005103; WBPaper00025135; WBPaper00032452; 1 more
- egl-18 (Putative transcription factor egl-18): WBPaper00005609; WBPaper00006429
- vab-10 (Calponin-homology (CH) domain-containing protein;GAR domain-containing protein;Microtubule-actin cross-linking factor 1;Nesprin-1;Spectrin beta chain): WBPaper00065564
- unc-31 (Calcium-dependent secretion activator): WBPaper00030754
- daf-3 (Smad protein daf-3): uncertain, WBPaper00002915
- gly-2 (Alpha-1,6-mannosylglycoprotein 6-beta-N-acetylglucosaminyltransferase): uncertain, WBPaper00005377
- sma-1 (Spectrin beta chain): WBPaper00065564 | enriched, WBPaper00065841
- ptc-3 (Protein patched homolog 3): WBPaper00037993
- gpb-1 (Guanine nucleotide-binding protein subunit beta-1;WD_REPEATS_REGION domain-containing protein): WBPaper00002525
- unc-73 (CRAL-TRIO domain-containing protein;DH domain-containing protein;Rho guanine nucleotide exchange factor 26;Triple functional domain protein): WBPaper00003027
- ins-7 (Insulin-like peptide 7;putative insulin-like peptide beta-type 4): WBPaper00004623
- csk-1 (Serine-threonine/tyrosine-protein kinase catalytic domain-containing protein;Tyrosine-protein kinase csk-1): WBPaper00005681
- lin-36 (Protein lin-36): WBPaper00003632
- mab-20 (Semaphorin-2A): WBPaper00003939
- B0034.1 (Glycine rich superfamily member): WBPaper00013312; WBPaper00046933
- cog-1 (Homeobox domain-containing protein): WBPaper00005610 | enriched, WBPaper00065841
- sel-2 (Putative neurobeachin homolog): WBPaper00028987 | uncertain, WBPaper00005281
- mig-2 (Ras-related C3 botulinum toxin substrate 1;Signal recognition particle protein): WBPaper00002878
- itr-1 (Inositol 1,4,5-trisphosphate receptor itr-1): WBPaper00003693
- alx-1 (Apoptosis-linked gene 2-interacting protein X 1): WBPaper00026869
- pry-1 (Axin-like protein pry-1): uncertain, WBPaper00005278
- eor-1 (C2H2-type domain-containing protein;Zinc finger protein): WBPaper00005344
- egl-17 (uncharacterized protein): WBPaper00005842; WBPaper00013312 | enriched, WBPaper00065841
- cht-3 (Chitinase-like protein C25A8.4): WBPaper00005281
- cdf-1 (Cation diffusion facilitator family protein 1;Zinc transporter 1): WBPaper00005255
- sca-1 (Calcium-transporting ATPase): WBPaper00004551
- vang-1 (Vang-like protein): WBPaper00032129

Genes expressed here: enriched, WBPaper00065841 (195):
C14A4.7, ZK662.6, grdn-1, C53H9.2, irk-2, F58B3.4, sqd-1, rpl-17, trm-1, Y17D7C.6, F13B6.1, nmgp-1, nog-1, spd-5, pno-1, Y43B11AR.3, C17E4.11, fbxc-6, H06I04.3, ham-1, set-10, npp-3, C36A4.14, K07A1.13, T02G6.10,
tsp-17, nol-58, rrsr-1, eri-7, vig-1, W04C9.4, mcm-6, F49E2.2, K02E7.6, gly-6, C06B8.7, lpd-7, R10E11.9, F19G12.9, F07E5.5, T25G12.11, sth-1, nucl-1, lpd-6, F58D5.2, rbd-1, F14F7.7, F56C9.8, anr-37, F26E4.7,
hlh-2, Y79H2A.2, K02E10.6, K09E9.7, idpp-5, abce-1, T06G6.4, rpl-7A, gip-2, bop-1, igcm-3, prg-1, garr-1, ten-1, mut-14, F54D1.6, exc-6, fkb-4, ZK899.2, zmp-2, ngp-1, gad-2, ZC204.14, ipla-5, Y46G5A.7,
fbxa-11, W04A8.4, F23C8.7, nol-53, mnm-2, dkc-1, egl-43, Y38H6C.16, ppm-1.G, best-15, vab-2, rps-7, eif-6, fbxc-40, F53F4.11, rpl-28, F19G12.10, gtnt-1, C29F9.6, rpl-11.2, fib-1, ZC513.2, nol-56, rpl-23A.2, grwd-1,
C49G7.14, lin-12, pals-26, dgn-1, Y64G10A.7, C24H12.4, F35D2.3, btbz-2, linc-19, K06B9.6, T06E6.1, dao-5, gfm-1, dohh-1, C39B5.2, Y105C5A.14, kars-1, F14B8.6, lars-1, nap-1, B0284.5, ckb-3, F43C1.5, mom-2, prmt-1,
puf-12, gpa-17, eef-1A.1, sto-1, eef-2, K02E7.5, C04G2.10, klp-19, ugt-31, C37C3.17, lelo-4, K08C7.4, nhr-25, T09B4.8, F14B8.5, C10A4.9, F43G6.4, duxl-1, fbxa-115, set-20, mlc-7, cki-1, byn-1, fbxb-101, gldi-1,
R11H6.4, rpl-5, F14F7.5, sptf-2, T12G3.4, F53C3.8, rpl-6, cest-17, gei-14, mars-1, moc-5, herd-1, set-19, gpn-1, rpl-15, F15D4.5, Y48A6B.3, pgp-5, C36B7.4, ssb-1, afd-1, Y36E3A.2, sem-2, H16D19.5, Y23H5A.8,
rrp-1, utp-20, nst-1, C04G2.14, cdl-1, F59B2.8, Y48G1BM.6, rpl-18A, rpl-4, H09G03.1, R03H10.6, rps-6, F19B10.10, rps-2, efl-3, drr-2, fbxc-39, tag-151, tba-4, C50B6.9

Structure: vulE
adult vulval toroid cell, E, formed by fusion of precursors of lineage names P6.paal, P6.paar, P6.pppl and P6.pppr.
Identifier: WBbt:0006767
Parent terms: is a vulval cell; is a syncytium
